Organism: Homo sapiens
Source: GenCC gene-disease validity submissions

Genes (1):
- BCOR (BCL6 corepressor): limited (x-linked, Ambry Genetics); definitive (x-linked, ClinGen) PMID:15004558 PMID:17344103; definitive (x-linked, Illumina) PMID:15004558 PMID:17344103; limited (unknown, Labcorp Genetics (formerly Invitae)) PMID:15004558 PMID:19367324; 4 more

Disease: microphthalmia, syndromic 2
Identifier: MONDO:0010261
